Platelet activating factor (PAF)
Therapeutic Target Database, literature-reported target

Synonyms: PAF

Drugs by highest clinical status
Preclinical: Indol-3-carbinol (inhibitor)
Terminated: F-0401 (inhibitor); UR-12670 (inhibitor); SRI 63-441 (inhibitor)
Investigative: SCH 44643 (inhibitor)
